# COBALT

Organism: Homo sapiens
Source: DSigDB
Evidence: text mining of abstracts

Genes named with it (37):
- ALB (albumin): PMID 24726710, 22084701, 22936021, 22372361, 19769954, 21496137
- ATP1B1 (ATPase Na+/K+ transporting subunit beta 1): PMID 22090459, 23072989, 23760902, 24477517, 22809323
- ATP8A2 (ATPase phospholipid transporting 8A2): PMID 20946949, 24729073, 23281261, 21962619, 24477517, 24284828
- BCL2 (BCL2 apoptosis regulator): PMID 22982225, 24723216, 23213199, 23648111, 22343435
- C4A (complement C4A (Chido/Rodgers blood group)): PMID 24358955, 23968287, 24567159, 25084914, 23834162, 24151048
- CASP3 (caspase 3): PMID 20397087, 24316149, 22172632, 22018416, 23145036, 22983774
- CFB (complement factor B): PMID 24781709, 24190541, 23571730, 21691658, 22121619, 24044777
- CXCR1 (C-X-C motif chemokine receptor 1): PMID 20879770, 21500359, 22777682, 21888402, 23594241, 23477417
- CYLD (CYLD lysine 63 deubiquitinase): PMID 20074742, 20116069, 20524607, 24004499, 23749127, 24011167
- CYREN (cell cycle regulator of NHEJ): PMID 24139289, 21141237, 20537886, 24196271, 24793890, 22926492
- DDR2 (discoidin domain receptor tyrosine kinase 2): PMID 22660774, 21777241, 24035598, 19831422, 23675317
- DNER (delta/notch like EGF repeat containing): PMID 24700250, 21321735, 24902783, 21904731, 23065675, 23987370
- FTO (FTO alpha-ketoglutarate dependent dioxygenase): PMID 22550633, 24923328, 23783365, 24525520, 24777036, 21964615
- GPSM3 (G protein signaling modulator 3): PMID 20725692, 20473433, 22890748, 21915429, 24468706
- GPX1 (glutathione peroxidase 1): PMID 21968949, 22486372, 20186739, 21507616, 21996381, 19819122
- GTF2A1L (general transcription factor IIA subunit 1 like): PMID 20221537, 23895328, 21403259, 22735784, 24738357, 20160341
- HBB (hemoglobin subunit beta): PMID 24283372, 19619993, 20952597, 20630182, 23023684, 23830394
- HEBP1 (heme binding protein 1): PMID 22036727, 21643505, 20528745, 20528745, 23942037
- HIF1A (hypoxia inducible factor 1 subunit alpha): PMID 23478664, 20105288, 24637239, 22226573, 24218148, 19808899
- HMOX1 (heme oxygenase 1): PMID 22036727, 22036727, 22018416, 20186739, 20186739, 23052192
- IL6 (interleukin 6): PMID 22460252, 22460252, 19844976, 22791683, 21296072, 24198853
- LDHA (lactate dehydrogenase A): PMID 24950435, 21968949, 22566403, 24564759, 22299415, 25049573
- MTR (5-methyltetrahydrofolate-homocysteine methyltransferase): PMID 24470095, 23567975, 22173130, 22116706, 21834785
- OPTN (optineurin): PMID 24806912, 23629852, 22636775, 22403188, 21184140, 24713147
- PARN (poly(A)-specific ribonuclease): PMID 24326134, 24417220, 21371788, 24352299, 24865386
- PLXNA3 (plexin A3): PMID 20384269, 22047220, 23485288, 22270176, 23497543, 24567234
- PPARG (peroxisome proliferator activated receptor gamma): PMID 21295294, 22178239, 20881034, 24431307, 23545307, 22992293
- RHO (rhodopsin): PMID 22744824, 24621561, 24770569, 23069009, 23242842, 22534113
- SETD2 (SET domain containing 2, histone lysine methyltransferase): PMID 23541582, 21788833, 20937407, 22029419, 23924606, 23790153
- SLC25A20 (solute carrier family 25 member 20): PMID 24061262, 20637176, 23840420, 23528251, 23675317, 24760782
- SLC7A1 (solute carrier family 7 member 1): PMID 21254623, 21968949, 22419548, 22025323, 20186739, 20553500
- TBX1 (T-box transcription factor 1): PMID 22499350, 20379532, 24316796, 22281658, 24492250, 24637279
- TNF (tumor necrosis factor): PMID 22460252, 22566403, 21241248, 19844976, 22018416, 23968122
- TNFAIP1 (TNF alpha induced protein 1): PMID 23463441, 21462117, 22852060, 24082306, 20656910, 22116706
- TP53 (tumor protein p53): PMID 20974702, 23380477, 23052192, 22559321, 22983774, 24265542
- TRAPPC9 (trafficking protein particle complex subunit 9): PMID 23916558, 24039233, 24266190, 23023684, 22982439, 23528251
- VEGFA (vascular endothelial growth factor A): PMID 21788833, 23790153, 22177618, 24637239, 24611881, 21514683
